Organism: Homo sapiens
Source: Rat Genome Database disease ontology annotations
Evidence codes: EXP inferred from experiment; IAGP association of genotype and phenotype; IDA direct assay; IEP expression pattern; ISO sequence orthology

Genes annotated directly (8):
- POMC (proopiomelanocortin): EXP from CTD PMID:19153526
- PRKACB (protein kinase cAMP-activated catalytic subunit beta): EXP from CTD PMID:29669941
- NR3C1 (nuclear receptor subfamily 3 group C member 1): IDA PMID:10356629; ISO PMID:10471508; ISO PMID:19635986
- AVPR1B (arginine vasopressin receptor 1B): IEP PMID:23884782
- GABRA6 (gamma-aminobutyric acid type A receptor subunit alpha6): ISO PMID:12080446
- GNAS (GNAS complex locus): IAGP from ClinVar; IAGP from ClinVar PMID:11784876; IAGP from ClinVar PMID:2109828
- CRH (corticotropin releasing hormone): EXP from CTD PMID:21359208
- PRKAR1A (protein kinase cAMP-dependent type I regulatory subunit alpha): EXP from CTD PMID:15521956; IAGP PMID:12213893

Further genes annotated to more specific terms (2):
- ARMC5 (armadillo repeat containing 5)
- GCGR (glucagon receptor)

Disease: Cushing Syndrome
A condition caused by prolonged exposure to excess levels of cortisol (HYDROCORTISONE) or other GLUCOCORTICOIDS from endogenous or exogenous sources. It is characterized by upper body OBESITY; OSTEOPOROSIS; HYPERTENSION; DIABETES MELLITUS; HIRSUTISM; AMENORRHEA; and excess body fluid. Endogenous Cushing syndrome or spontaneous hypercortisolism is divided into two groups, those due to an excess of ADRENOCORTICOTROPIN and those that are ACTH-independent.
Identifier: DOID:9005158
Synonyms: Cushing's syndrome
Parent terms: is a syndrome; is a adrenal gland hyperfunction
Child terms with annotated genes: ACTH-independent macronodular adrenal hyperplasia 1 (3); ACTH-independent macronodular adrenal hyperplasia 2 (1)
